Organism: Homo sapiens
Source: KEA3, Cheng.KSIN library
Content: kinase-substrate interactions compiled by Cheng and colleagues

Substrates (224):
ABCA1, ABCC1, ABCF1, ACE, AIP, AKT1, AMPH, ANKS1A, ANP32A, ANP32B, APOE, ARNT, ARRB2, ASAP3, ATF1, ATXN3, BCAM, BCR, BIK, BIRC5, BRCA1, C1R, CALM1, CAPZA1, CARD9,
CASP2, CASQ2, CAV2, CBX1, CCNH, CD5, CDC25B, CDC25C, CDC27, CDC34, CDC37, CDH1, CDK1, CDKN1B, CFTR, CHGB, CLIP1, COL17A1, CORO1C, CREB1, CSNK2B, CSRP3, CTDP1, CTNNA1, DAXX,
DDIT3, EEF1D, EIF2B1, EIF2B5, EIF2S2, EIF4B, EIF4EBP1, EIF5, EPHA3, ERCC3, ESR1, EXOSC7, EXOSC9, F5, FAF1, FGA, FMR1, FOSB, FURIN, GADD45GIP1, GEMIN7, GGA1, GMFB, GMNN, GPI,
HCLS1, HDAC1, HDAC2, HDAC3, HES6, HHEX, HIRIP3, HMGN1, HNRNPA1, HNRNPC, HNRNPK, HOXB7, HSF1, HSP90AA1, HSP90AB1, IFI16, IGF2R, IGFBP3, IL16, IP6K2, JUN, KIR3DL1, L1CAM, LEF1, LIG1,
MAP4K2, MAPK9, MAX, MAZ, MCM2, MDC1, MDM2, MDM4, MEF2A, MLX, MME, MRE11, MYB, MYBL1, MYBL2, MYC, MYCN, MYF5, MYF6, MYH10, MYH2, MYH9, MYL12B, NCAPH, NCF1,
NCOA2, NCOR2, NFKBIA, NFKBIB, NPHP1, NR1H3, NUAK1, NUP62, PACS1, PAX3, PAXBP1, PDCD5, PDCL, PDIA6, PGM1, PGR, PHAX, PIAS1, PIK3R1, PIN4, PIP4K2A, PKD2, PLD1, PML, PPP1R2,
PRMT6, PRPF3, PSEN2, PTEN, PTGES3, PTPRC, RAD1, RAD51, RAD9A, RANGAP1, RBM17, RELA, RGS19, RIGI, RMI1, RNF7, RNPS1, RPS6KA4, RPS6KA5, RRAD, RRN3, SAT1, SERPINF1, SHOX, SIRT1,
SLBP, SLC3A2, SLC9A5, SLITRK1, SMARCC2, SMC3, SNAI1, SNCA, SPTBN1, SRF, SRPK1, SSB, SSRP1, STARD10, STAT1, STC2, STX1A, TAF5L, TARDBP, TCF4, TELO2, TFAP2A, TFPI, TLE1, TOP1,
TOP2A, TP53, TRIM24, TSPY1, TWIST1, TYMS, UBE2R2, URI1, UTP18, VDR, VHL, VTN, WAS, WASF2, WEE1, XRCC1, XRCC4, YY1, ZAP70, ZCRB1, ZHX1, ZNF223, ZNF765, ZRANB2

Kinase: CSNK2A1 (casein kinase 2 alpha 1)
